extranodal marginal zone lymphoma of mucosa-associated lymphoid tissue
Xenopus tropicalis, Alliance of Genome Resources disease annotations

A marginal zone B-cell lymphoma that has material basis in mucosal tissue involved in antibody production.

Identifier: DOID:0050909
Synonyms: LYMPHOMA, MUCOSA-ASSOCIATED LYMPHOID TYPE; Lymphoma of Mucosa Associated Lymphoid Tissue; MALT lymphoma; MALT lymphoma of the dura; MALT LYMPHOMA, SOMATIC; mucosa associated lymphoid tissue lymphoma
Parent terms: is a marginal zone lymphoma
Evidence codes: IEA electronic annotation

Associated genes (5):
- bcl10 (BCL10, immune signaling adaptor): implicated via orthology, IEA based on BCL10 (Hsa)
- malt1 (MALT1 paracaspase): implicated via orthology, IEA based on MALT1 (Hsa)
- cxcr4 (C-X-C motif chemokine receptor 4): marker via orthology, IEA based on CXCR4 (Hsa)
- mhc2-daa (major histocompatibility complex, class II, DA alpha): implicated via orthology, IEA based on HLA-DQA1 (Hsa)
- birc2 (baculoviral IAP repeat containing 2): implicated via orthology, IEA based on BIRC3 (Hsa)
